GO term: regulation of protein import into nucleus
Species: Mus musculus
Database: Gene Ontology annotations
Description: Any process that modulates the frequency, rate or extent of movement of proteins from the cytoplasm to the nucleus.
Identifier: GO:0042306
Synonyms: regulation of protein import into cell nucleus; regulation of protein transport from cytoplasm to nucleus; regulation of protein-nucleus import
Parent terms: is a regulation of intracellular protein transport; is a regulation of nucleocytoplasmic transport; is a regulation of protein localization to nucleus
Regulates: regulates protein import into nucleus
Child terms with annotated genes: positive regulation of protein import into nucleus (57); negative regulation of protein import into nucleus (22)
Aspect: biological process
Evidence codes: IDA direct assay; IEA electronic annotation; IGI genetic interaction; IMP mutant phenotype; ISO sequence orthology; ISS sequence or structural similarity

Genes annotated directly (6):
- Nup58 (nucleoporin 58): involved in, ISO; IEA
- Hm629797 (cDNA sequence HM629797): acts upstream of or within, IGI with Ddx5 PMID:22665494
- Bmp4 (bone morphogenetic protein 4): acts upstream of or within, ISO PMID:22529382
- Epm2a (epilepsy, progressive myoclonic epilepsy, type 2 gene alpha): acts upstream of or within, IDA PMID:16971387
- Cwh43 (cell wall biogenesis 43 C-terminal homolog): acts upstream of or within, IMP (has input L1cam) PMID:34380733
- Tgfb1 (transforming growth factor, beta 1): acts upstream of or within, IDA PMID:11799106

Genes annotated directly: involved in, ISO (4):
- Agtr2 (angiotensin II receptor, type 2)
- Nolc1 (nucleolar and coiled-body phosphoprotein 1)
- Nup54 (nucleoporin 54)
- Nup62 (nucleoporin 62)

Shown not to apply (1):
Tpr

Further genes annotated to more specific terms (78):
- 1700009N14Rik (RIKEN cDNA 1700009N14 gene)
- Akap1 (A kinase anchor protein 1)
- Akap5 (A kinase anchor protein 5)
- Akt1 (Akt serine/threonine kinase 1)
- Angpt1 (angiopoietin 1)
- Apod (apolipoprotein D)
- Bag3 (BCL2-associated athanogene 3)
- Brca1 (breast cancer 1, early onset)
- Cabp1 (calcium binding protein 1)
- Cd36 (CD36 molecule)
- Cdh1 (cadherin 1)
- Cdk1 (cyclin dependent kinase 1)
- Chp1 (calcineurin-like EF hand protein 1)
- Chp2 (calcineurin-like EF hand protein 2)
- Dmap1 (DNA methyltransferase 1-associated protein 1)
- Ect2 (epithelial cell transforming 2)
- Efcab7 (EF-hand calcium binding domain 7)
- Ei24 (etoposide induced 2.4 mRNA)
- Ep300 (E1A binding protein p300)
- Fam170a (family with sequence similarity 170, member A)
- Fermt1 (fermitin family member 1)
- Flna (filamin, alpha)
- Gbp4 (guanylate binding protein 4)
- Gli3 (GLI-Kruppel family member GLI3)
- Gper1 (G protein-coupled estrogen receptor 1)
- Hcls1 (hematopoietic cell specific Lyn substrate 1)
- Hdac3 (histone deacetylase 3)
- Hnf4a (hepatic nuclear factor 4, alpha)
- Hsp90aa1 (heat shock protein 90, alpha (cytosolic), class A member 1)
- Hsp90ab1 (heat shock protein 90 alpha (cytosolic), class B member 1)
- Hyal2 (hyaluronoglucosaminidase 2)
- Ifng (interferon gamma)
- Il6 (interleukin 6)
- Ipo5 (importin 5)
- Jak2 (Janus kinase 2)
- Jup (junction plakoglobin)
- Lep (leptin)
- Mapk1 (mitogen-activated protein kinase 1)
- Mapk14 (mitogen-activated protein kinase 14)
- Mavs (mitochondrial antiviral signaling protein)
- Mdfic (MyoD family inhibitor domain containing)
- Nf1 (neurofibromin 1)
- Nfkbia (nuclear factor of kappa light polypeptide gene enhancer in B cells inhibitor, alpha)
- Nutf2 (nuclear transport factor 2)
- Pik3r1 (phosphoinositide-3-kinase regulatory subunit 1)
- Pik3r2 (phosphoinositide-3-kinase regulatory subunit 2)
- Pkia (protein kinase inhibitor, alpha)
- Pkig (protein kinase inhibitor, gamma)
- Prkcd (protein kinase C, delta)
- Prkcq (protein kinase C, theta)
- Prkd1 (protein kinase D1)
- Psen1 (presenilin 1)
- Ptgs2 (prostaglandin-endoperoxide synthase 2)
- Ptpn22 (protein tyrosine phosphatase, non-receptor type 22 (lymphoid))
- Ptpn5 (protein tyrosine phosphatase, non-receptor type 5)
- Rab23 (RAB23, member RAS oncogene family)
- Ran (RAN, member RAS oncogene family)
- Rasl2-9 (RAS-like, family 2, locus 9)
- Rbm22 (RNA binding motif protein 22)
- Shh (sonic hedgehog signaling molecule)
- Sirt6 (sirtuin 6)
- Smo (smoothened, frizzled class receptor)
- Sumo1 (small ubiquitin-like modifier 1)
- Tardbp (TAR DNA binding protein)
- Tek (TEK receptor tyrosine kinase)
- Tgs1 (trimethylguanosine synthase 1)
- Tnfrsf1a (tumor necrosis factor receptor superfamily, member 1a)
- Tpr (translocated promoter region, nuclear basket protein)
- Trim28 (tripartite motif-containing 28)
- Uaca (uveal autoantigen with coiled-coil domains and ankyrin repeats)
- Ubr5 (ubiquitin protein ligase E3 component n-recognin 5)
- Ufm1 (ubiquitin-fold modifier 1)
- Xbp1 (X-box binding protein 1)
- Ywhab (tyrosine 3-monooxygenase/tryptophan 5-monooxygenase activation protein, beta polypeptide)
- Ywhae (tyrosine 3-monooxygenase/tryptophan 5-monooxygenase activation protein, epsilon polypeptide)
- Zc3h12a (zinc finger CCCH type containing 12A)
- Zic1 (zinc finger protein of the cerebellum 1)
- Zpr1 (ZPR1 zinc finger)
